extracellular matrix assembly
Homo sapiens, Gene Ontology annotations

The aggregation, arrangement and bonding together of the extracellular matrix.

Identifier: GO:0085029
Parent terms: is a cellular component assembly; is a extracellular matrix organization
Child terms with annotated genes: elastic fiber assembly (11); basement membrane assembly (5)
Aspect: biological process
Evidence codes: IBA biological aspect of ancestor; IDA direct assay; IEA electronic annotation; IMP mutant phenotype; ISS sequence or structural similarity

Genes annotated directly (11):
- HAS2 (hyaluronan synthase 2): involved in, ISS; IBA; IEA
- ELN (elastin): involved in, ISS (part of aortic valve morphogenesis); IEA
- HAS1 (hyaluronan synthase 1): involved in, ISS; IBA
- GPM6B (glycoprotein M6B): involved in, IMP PMID:21638316
- PRICKLE1 (prickle planar cell polarity protein 1): involved in, IEA
- HAS3 (hyaluronan synthase 3): involved in, ISS; IBA; IEA
- QSOX1 (quiescin sulfhydryl oxidase 1): involved in, IMP PMID:23867277; IBA
- QSOX2 (quiescin sulfhydryl oxidase 2): involved in, IBA
- GAS6 (growth arrest specific 6): involved in, ISS; IEA
- TGFB1 (transforming growth factor beta 1): involved in, IDA PMID:19734317; IEA
- DAG1 (dystroglycan 1): involved in, IEA

Further genes annotated to more specific terms (16):
- ATP7A (ATPase copper transporting alpha)
- COL3A1 (collagen type III alpha 1 chain)
- COL8A1 (collagen type VIII alpha 1 chain)
- COL8A2 (collagen type VIII alpha 2 chain)
- EFEMP2 (EGF-like fibulin extracellular matrix protein 2)
- EMILIN1 (elastin microfibril interfacer 1)
- FBLN5 (fibulin 5)
- FBN1 (fibrillin 1)
- LOX (lysyl oxidase)
- LTBP4 (latent transforming growth factor beta binding protein 4)
- MFAP4 (microfibril associated protein 4)
- MYH11 (myosin heavy chain 11)
- NTN4 (netrin 4)
- PXDN (peroxidasin)
- RAMP2 (receptor activity modifying protein 2)
- TNXB (tenascin XB)
